Organism: Homo sapiens
Source: Harmonizome dataset GeneRIF Biological Term Annotations
Set type: biological term
Association: gene-biological term associations from literature-supported statements describing functions of genes
Measurement: association by literature curation

Genes (11):
GBX2, CYP3A4, SERPINB3, PROZ, SERPINB4, RIGI, GH1, PARK7, PGP, SERPINA10, CDK2

Gene set: page
